Organism: Homo sapiens
Source: MSigDB 2026.2.Hs, GO biological process

Members (824):
A1CF, AAR2, ACIN1, ADAR, ADARB1, ADARB2, AGO1, AGO2, AGO3, AGO4, AHCYL1, AKAP8L, AKT1, ALKBH5, ALYREF, ANGEL1, ANGEL2, ANXA2, APEX1, APOBEC1, AQR, ARB2A, ARGLU1, ARID5A, ARMC7,
ATF2, ATF4, ATM, ATXN2L, AXIN2, BANP, BARD1, BCAS2, BCLAF1, BCLAF3, BICC1, BOLL, BTG2, BUD13, BUD31, C1QBP, C5AR1, C9orf78, CACNG7, CACTIN, CAPRIN1, CARHSP1, CASC3, CBLL1, CCDC12,
CCNB1, CCNL1, CCNL2, CD2BP2, CDC40, CDC5L, CDC73, CDK11A, CDK11B, CDK13, CDK9, CELF1, CELF2, CELF3, CELF4, CELF5, CELF6, CENATAC, CHD8, CIRBP, CIRSR, CLASRP, CLNS1A, CLP1, CMTR1,
CMTR2, CNOT1, CNOT10, CNOT11, CNOT12, CNOT2, CNOT3, CNOT4, CNOT6, CNOT6L, CNOT7, CNOT8, CNOT9, COIL, CPEB1, CPEB3, CPSF1, CPSF2, CPSF3, CPSF4, CPSF4L, CPSF6, CPSF7, CREB1, CRIPT,
CRNKL1, CRYZ, CSDC2, CSDE1, CSTF1, CSTF2, CSTF2T, CSTF3, CTIF, CTNNBL1, CWC15, CWC22, CWC25, CWC27, CWF19L1, CWF19L2, DAZ1, DAZ2, DAZ3, DAZ4, DAZAP1, DAZL, DBR1, DCP1A, DCP1B,
DCP2, DCPS, DDX1, DDX17, DDX20, DDX23, DDX39A, DDX39B, DDX41, DDX42, DDX46, DDX5, DDX6, DHX15, DHX16, DHX34, DHX35, DHX36, DHX38, DHX40, DHX8, DHX9, DIS3, DIS3L, DIS3L2,
DKC1, DNAJC17, DND1, DXO, DYRK1A, E2F1, EDC3, EDC4, EFTUD2, EIF3E, EIF4A3, EIF4ENIF1, ELAVL1, ELAVL4, EREG, ERN1, ERN2, ESS2, EXOSC1, EXOSC10, EXOSC2, EXOSC3, EXOSC4, EXOSC5, EXOSC6,
EXOSC7, EXOSC8, EXOSC9, FAM32A, FAM76B, FASTK, FASTKD1, FASTKD2, FASTKD3, FASTKD4, FASTKD5, FBL, FBLL1, FIP1L1, FLNA, FMR1, FOXE3, FRA10AC1, FRG1, FTO, FUS, FXR1, FXR2, GCFC2, GDNF,
GEMIN2, GEMIN4, GEMIN5, GEMIN6, GEMIN7, GEMIN8, GIGYF2, GPATCH1, GPKOW, GSPT1, GTPBP1, GTSF1, H1-2, H1-3, H2AB1, H2AB2, H2AB3, HBS1L, HDAC7, HELZ, HIPK3, HLTF, HNRNPA0, HNRNPA1, HNRNPA1L2,
HNRNPA1L3, HNRNPA2B1, HNRNPA3, HNRNPAB, HNRNPC, HNRNPD, HNRNPF, HNRNPH1, HNRNPH3, HNRNPK, HNRNPL, HNRNPLL, HNRNPM, HNRNPR, HNRNPU, HNRNPUL1, HNRNPUL2, HSPA1A, HSPA1B, HSPA8, HTATSF1, IGF2BP1, IGF2BP2, IGF2BP3, IK,
IKBKE, ILF3, IREB2, IRF3, ISY1, IWS1, JMJD6, KAT8, KHDC4, KHDRBS1, KHDRBS2, KHDRBS3, KHNYN, KHSRP, KIN, L1TD1, LARP1, LARP1B, LARP4B, LARP7, LEO1, LRPPRC, LSM1, LSM10, LSM11,
LSM14B, LSM2, LSM3, LSM4, LSM5, LSM6, LSM7, LSM8, LUC7L, LUC7L2, LUC7L3, MAGOH, MAGOHB, MAPK14, MAPKAPK2, MBLAC1, MED1, MEIOC, METTL14, METTL16, METTL3, METTL8, MEX3D, MFAP1, MIR1-1,
MIR100, MIR103B1, MIR106A, MIR106B, MIR125A, MIR125B1, MIR128-1, MIR130A, MIR130B, MIR133A1, MIR135B, MIR137, MIR140, MIR142, MIR145, MIR146A, MIR149, MIR151A, MIR181A2, MIR181B1, MIR181C, MIR181D, MIR185, MIR18A, MIR190B,
MIR191, MIR192, MIR193A, MIR195, MIR199B, MIR19A, MIR19B1, MIR200B, MIR200C, MIR203A, MIR204, MIR206, MIR20A, MIR20B, MIR210, MIR211, MIR212, MIR214, MIR223, MIR23A, MIR24-1, MIR26B, MIR27A, MIR27B, MIR29B1,
MIR302A, MIR302C, MIR30B, MIR320A, MIR326, MIR329-1, MIR337, MIR340, MIR342, MIR34B, MIR365A, MIR373, MIR423, MIR424, MIR4286, MIR483, MIR485, MIR486-1, MIR491, MIR495, MIR497, MIR501, MIR517A, MIR517C, MIR519A1,
MIR519D, MIR520C, MIR543, MIR544A, MIR562, MIR608, MIR625, MIR655, MIR663A, MIR665, MIR708, MIR885, MIR9-1, MIR93, MIR96, MIR98, MIRLET7A1, MIRLET7B, MIRLET7C, MIRLET7E, MOV10, MRTO4, MTDH, MTPAP, MTREX,
MYD88, MYG1, N4BP2, NANOS1, NANOS2, NANOS3, NBAS, NBDY, NCBP1, NCBP2, NCBP2L, NCBP3, NCOA1, NCOA2, NFKBIZ, NICOL1, NKAP, NOCT, NOL3, NONO, NOP56, NOP58, NORAD, NOVA1, NOVA2,
NPM1, NR1H2, NR1H3, NRDE2, NSRP1, NSUN2, NT5C3B, NUCLEOLIN, NUDT12, NUDT16, NUDT21, NUP98, NYNRIN, PABPC1, PABPC3, PABPN1, PABPN1L, PAF1, PAIP1, PAN2, PAN3, PAPOLA, PAPOLB, PAPOLG, PARN,
PATL1, PATL2, PAXBP1, PCBP2, PCBP3, PCBP4, PCF11, PCIF1, PDCD7, PDE12, PDE6C, PELO, PHF5A, PIAS4, PIWIL1, PIWIL2, PKP1, PKP3, PLEKHN1, PLRG1, PNLDC1, PNN, PNPT1, PNRC1, PNRC2,
POLR2A, PPARG, PPARGC1A, PPIE, PPIH, PPIL1, PPIL2, PPIL3, PPIL4, PPWD1, PQBP1, PRDX6, PRKACA, PRKCA, PRKCD, PRKRIP1, PRMT5, PRMT7, PRMT9, PRP4K, PRPF18, PRPF19, PRPF3, PRPF31, PRPF38A,
PRPF38B, PRPF39, PRPF4, PRPF40A, PRPF40B, PRPF6, PRPF8, PRR5L, PRRC2A, PRRC2B, PSIP1, PSME3IP1, PTBP1, PTBP2, PTBP3, PTCD2, PUF60, PUM1, PUM2, PUS1, PUS3, PUS7, PUS7L, PUSL1, PYM1,
QKI, RALY, RAMAC, RAMACL, RARA, RBBP6, RBFOX1, RBFOX2, RBFOX3, RBM10, RBM11, RBM14, RBM15, RBM15B, RBM17, RBM20, RBM22, RBM23, RBM24, RBM25, RBM3, RBM33, RBM38, RBM39, RBM4,
RBM41, RBM42, RBM44, RBM46, RBM47, RBM48, RBM4B, RBM5, RBM6, RBM7, RBM8A, RBMX, RBMX2, RBMXL1, RBMXL2, RBMXL3, RBMY1A1, RBMY1B, RBMY1D, RBMY1E, RBMY1F, RBMY1J, RBPMS, RBPMS2, RC3H1,
RC3H2, REST, RIDA, RNASEL, RNF113A, RNF113B, RNGTT, RNH1, RNMT, RNPC3, RNPS1, ROCK1, ROCK2, RPRD1A, RPRD1B, RPRD2, RPS6KB1, RPUSD2, RPUSD3, RPUSD4, RSRC1, RSRP1, RTCB, RXRA, RXRB,
S100A10, SAMD4A, SAMD4B, SAP18, SAP30BP, SART1, SART3, SCAF1, SCAF11, SCNM1, SDE2, SENP1, SERBP1, SETX, SF1, SF3A1, SF3A2, SF3A3, SF3B1, SF3B2, SF3B3, SF3B4, SF3B5, SF3B6, SFPQ,
SFSWAP, SKIC2, SKIC3, SKIC8, SLBP, SLC11A1, SLFN14, SLIRP, SLU7, SMG1, SMG5, SMG6, SMG7, SMG8, SMG9, SMN1, SMN2, SMNDC1, SMU1, SND1, SNIP1, SNRNP200, SNRNP25, SNRNP27, SNRNP35,
SNRNP40, SNRNP48, SNRNP70, SNRPA, SNRPA1, SNRPB, SNRPB2, SNRPC, SNRPD1, SNRPD2, SNRPD3, SNRPE, SNRPF, SNRPG, SNRPGP15, SNRPN, SNU13, SNW1, SON, SRPK1, SRPK2, SRPK3, SRRM1, SRRM2, SRRM4,
SRSF1, SRSF10, SRSF11, SRSF12, SRSF2, SRSF3, SRSF4, SRSF5, SRSF6, SRSF7, SRSF8, SRSF9, SSB, SSU72, SSU72L1, SSU72L2, SSU72L3, SSU72L4, SSU72L5, SSU72L6, STH, STRAP, SUPV3L1, SWT1, SYF2,
SYMPK, SYNCRIP, TAF1, TAF10, TAF11, TAF12, TAF12-DT, TAF13, TAF15, TAF2, TAF3, TAF4, TAF4B, TAF5, TAF6, TAF7, TAF8, TAF9, TARDBP, TBP, TCERG1, TENT2, TENT4A, TENT4B, TENT5A,
TENT5B, TENT5C, TENT5D, TESK1, TFCP2, TFIP11, TGS1, THOC2, THOC7, THORLNC, THRA, THRAP3, THRB, THUMPD2, TIA1, TIAL1, TIRAP, TNRC6A, TNRC6B, TNRC6C, TOB1, TP53, TRA2A, TRA2B, TRAF2,
TRAF3IP2, TRAF5, TRIM71, TRMT10C, TRMT6, TRMT61A, TRMT61B, TRUB1, TRUB2, TSLIG1, TSSC4, TTC5, TUT1, TUT4, TUT7, TXNL4A, TXNL4B, U2AF1, U2AF1L4, U2AF2, UBL5, UPF1, UPF2, UPF3A, UPF3B,
USP25, USP39, USP4, USP49, VDR, VIM, VIP, VIRMA, WBP4, WDR33, WDR70, WDR77, WDR83, WEE2-AS1, WTAP, XAB2, XRN1, XRN2, YBX1, YBX3, YJU2, YJU2B, YTHDC1, YTHDF1, YTHDF2,
YTHDF3, ZAR1, ZBTB1, ZBTB7A, ZC3H12A, ZC3H12B, ZC3H12C, ZC3H12D, ZC3H13, ZC3H14, ZC3HAV1, ZCCHC7, ZCCHC8, ZCRB1, ZFP36, ZFP36L1, ZFP36L2, ZIC3, ZMAT2, ZMAT5, ZNF473, ZNF830, ZRSR2, ZRSR2P1

Set: GOBP_MRNA_METABOLIC_PROCESS
mRNA metabolic process
Exact source: GO:0016071
